Cell type: Juxtaglomerular cells, Kidney
Species: Homo sapiens
Database: ScType database
Tissue: Kidney

Expressed markers (2):
CRIP1, REN
